RNA absent from cell during vegetative growth
Schizosaccharomyces pombe, PomBase single-locus phenotype annotations

A cell phenotype observed in the vegetative growth phase of the life cycle in which the amount of RNA measured in a cell is too low to detect. Total RNA or a specific RNA may be affected.

Identifier: FYPO:0003161
Synonyms: transcripts absent from cell during vegetative growth; undetectable RNA level during vegetative growth
Parent terms: is a decreased RNA level during vegetative growth; is a RNA absent from cell
Child terms with annotated genes: centromeric outer repeat transcripts absent (17); mature mitochondrial tRNA absent from cell (1); RNA absent from cell during cellular response to salt stress (5); RNA absent from cell during cellular response to thiamine starvation (1); RNA absent from cell during cellular response to hydrogen peroxide (4); RNA absent from cell during cellular response to copper ion starvation (1); polyadenylated 25S rRNA absent from cell (1); siRNA absent from cell (16); 20S rRNA precursor absent from cell (1); RNA absent from cell during cellular response to magnesium starvation (1); RNA absent from cell during cellular response to oxidative stress (1); RNA absent from cell during cellular response to glucose starvation (2)

Genes whose perturbation gives this phenotype (11):
- pho7 (transcription factor Pho1): pho7delta (deletion, transcript expression level) PMID:29414789
- cuf1 (Cu-sensing transcription factor Cuf1): cuf1delta (deletion, transcript expression level) PMID:10593913
- sty1 (mitogen-activated protein kinase Sty1): sty1delta (deletion, transcript expression level) PMID:10348908
- sep1 (DNA-binding forkhead transcription factor Sep1): sep1delta (deletion, transcript expression level) PMID:15689498
- snu2 (ncRNA): snu2delta5 (partial_nucleotide_deletion, Not assayed or wild type, transcript expression level) PMID:1943699
- plo1 (Polo kinase Plo1): plo1-K69R (amino_acid_mutation, Overexpression, transcript expression level) PMID:18057023
- gaf1 (DNA-binding transcription factor, nutrient sensing, zf-GATA-type Gaf1): gaf1delta (deletion, transcript expression level) PMID:26152587
- tor1 (TORC2 serine/threonine protein kinase Tor1): tor1delta (deletion, transcript expression level) PMID:15466417
- sme2 (ncRNA): sme2-5' (partial_nucleotide_deletion, Not assayed or wild type, transcript expression level) PMID:24920274; sme2-DSRless (nucleotide_mutation, Not assayed or wild type, transcript expression level) PMID:24920274
- atf1 (Atf-CREB family transcription factor Atf1): atf1delta (deletion, transcript expression level) PMID:10348908; atf1delta (deletion, transcript expression level) PMID:12784644; atf1delta (deletion, transcript expression level) PMID:10455235
- pap1 (DNA-binding transcription factor, oxidative stress-responsive Pap1/Caf3): pap1delta (deletion, transcript expression level) PMID:15650330; pap1delta (deletion, transcript expression level) PMID:12063243

Further genes annotated to more specific terms (29):
- rpb2 (DNA-directed RNA polymerase II subunit Rpb2)
- cdc20 (DNA polymerase epsilon catalytic subunit Cdc20)
- chp1 (heterochromatin (HP1) family chromodomain protein Chp1)
- tas3 (RITS complex subunit 3)
- ers1 (RNA-silencing factor Ers1)
- cid14 (TRAMP complex poly(A) polymerase subunit Cid14)
- dsh1 (protein dsh1)
- clr4 (histone lysine H3-K9 methyltransferase (Suv39) Clr4)
- sin1 (MAP kinase-interacting protein Sin1)
- trz2 (3'-tRNA-processing endonuclease Trz2)
- arb1 (argonaute inhibitor protein 1)
- rdp1 (RNA-directed RNA polymerase (RDRC) Rdp1)
- csx1 (RNA-binding protein Csx1)
- prp16 (ATP-dependent RNA helicase Prp16)
- win1 (MAP kinase kinase kinase Win1)
- swi6 (heterochromatin (HP1) family chromodomain protein Swi6)
- wis1 (mitogen-activated protein kinase kinase Wis1)
- hsp90 (Hsp90 chaperone)
- stc1 (CLRC complex-Argonaute linker protein Stc1)
- dri1 (RNA-binding protein involved in heterochromatin assembly Dri1)
- wis4 (MAP kinase kinase kinase Wis4)
- utp24 (rRNA endonuclease Utp24)
- dcr1 (dicer)
- mas5 (DNAJ domain-containing protein Mas5)
- ago1 (argonaute)
- cid12 (poly(A) polymerase Cid12)
- fil1 (zf-GATA type transcription factor)
- thi1 (DNA-binding transcription factor Thi1)
- rst2 (DNA-binding transcription factor, glucose starvation sensing, Rst2)
